Organism: Homo sapiens
Source: Harmonizome dataset HMDB Metabolites of Enzymes
Set type: metabolite
Association: protein-metabolite associations by manual literature curation
Measurement: association by literature curation

Genes (34):
- APOA1 (apolipoprotein A1)
- APOA4 (apolipoprotein A4)
- APOA5 (apolipoprotein A5)
- APOB (apolipoprotein B)
- APOC3 (apolipoprotein C3)
- APOE (apolipoprotein E)
- CD36 (CD36 molecule (CD36 blood group))
- CEL (carboxyl ester lipase)
- CES1 (carboxylesterase 1)
- CETP (cholesteryl ester transfer protein)
- CPT1A (carnitine palmitoyltransferase 1A)
- CPT1B (carnitine palmitoyltransferase 1B)
- CPT2 (carnitine palmitoyltransferase 2)
- DGAT1 (diacylglycerol O-acyltransferase 1)
- DGAT2 (diacylglycerol O-acyltransferase 2)
- LIPA (lipase A, lysosomal acid type)
- LIPC (lipase C, hepatic type)
- LIPE (lipase E, hormone sensitive type)
- LIPF (lipase F, gastric type)
- LIPG (lipase G, endothelial type)
- LPL (lipoprotein lipase)
- MGLL (monoglyceride lipase)
- MOGAT1 (monoacylglycerol O-acyltransferase 1)
- MOGAT2 (monoacylglycerol O-acyltransferase 2)
- MOGAT3 (monoacylglycerol O-acyltransferase 3)
- MTTP (microsomal triglyceride transfer protein)
- P4HB (prolyl 4-hydroxylase subunit beta)
- PLB1 (phospholipase B1)
- PNLIP (pancreatic lipase)
- PNLIPRP1 (pancreatic lipase related protein 1)
- PNLIPRP2 (pancreatic lipase related protein 2 (gene/pseudogene))
- PNPLA3 (patatin like domain 3, 1-acylglycerol-3-phosphate O-acyltransferase)
- PNPLA4 (patatin like domain 4, phospholipase and triacylglycerol lipase)
- SLC27A1 (solute carrier family 27 member 1)

Set: TG(16:1(9Z)/22:6(4Z,7Z,10Z,13Z,16Z,19Z)/22:5(4Z,7Z,10Z,13Z,16Z))
Link: http://www.hmdb.ca/metabolites/HMDB49043
